Phosphatidylinositol-4-phosphate 5-kinase, core
Homo sapiens, Harmonizome dataset InterPro Predicted Protein Domain Annotations

Link: https://www.ebi.ac.uk/interpro/entry/IPR002498
Set type: protein domain
Association: protein-protein domain associations by sequence similarity to domain signatures
Measurement: association by computational motif search

Genes (8):
PIP4K2C, PIP5K1A, PIP4K2B, PIP5K1B, PIP5K1C, PIP5KL1, PIKFYVE, PIP4K2A
